Gene list: ion gated channel activity (GO:0022839)
Species: Danio rerio
Database: FishEnrichr library GO Molecular Function 2018
Set type: genes annotated to a Gene Ontology molecular function

Genes (11):
clca1, clca5, kcnt1a, kcnt2a, si:dkey-21e5, trpm4a, ttyh1, ttyh2, ttyh2l, ttyh3a, ttyh3b
